# stem cell population maintenance

Organism: Xenopus tropicalis
Source: Gene Ontology annotations
Aspect: biological process
Evidence codes: IEA electronic annotation; ISS sequence or structural similarity

The process by which an organism or tissue maintains a population of stem cells of a single type. This can be achieved by a number of mechanisms: stem cell asymmetric division maintains stem cell numbers; stem cell symmetric division increases them; maintenance of a stem cell niche maintains the conditions for commitment to the stem cell fate for some types of stem cell; stem cells may arise de novo from other cell types.

Genes annotated directly (5):
- ctr9 (CTR9 homolog, Paf1/RNA polymerase II complex component): acts upstream of or within, ISS; IEA
- rtf1 (RTF1 homolog, Paf1/RNA polymerase II complex component): acts upstream of or within, IEA
- mettl14 (methyltransferase 14, N6-adenosine-methyltransferase non-catalytic subunit): acts upstream of or within, ISS
- lin28a (lin-28 homolog A): acts upstream of or within, ISS
- dis3l2 (DIS3 like 3'-5' exoribonuclease 2): acts upstream of or within, ISS

Further genes annotated to more specific terms (11):
- piwil2 (piwi-like RNA-mediated gene silencing 2)
- hes5.8 (hairy and enhancer of split 5, gene 8)
- hes5.10 (hairy and enhancer of split 5 gene 10)
- hes5 (hes family bHLH transcription factor 5 gene 1)
- zfp36l2 (ZFP36 ring finger protein-like 2)
- hes5.5 (hairy and enhancer of split 5 gene 5)
- hes5.4 (hairy and enhancer of split 5 gene 4)
- hes5.7 (hairy and enhancer of split 5, gene 7)
- hes5.2 (hairy and enhancer of split 5, gene 2)
- hes5.9 (hairy and enhancer of split 5, gene 9)
- hes5.3 (hes family bHLH transcription factor 5, gene 3)

Identifier: GO:0019827
Parent terms: is a multicellular organismal process; is a maintenance of cell number
Child terms with annotated genes: germ-line stem cell population maintenance (1); somatic stem cell population maintenance (1); neuronal stem cell population maintenance (9)
